Mature B cell, Peripheral blood
Homo sapiens, CellMarker 2.0

Cell Ontology: CL:0000785
Papers: The effect of low-dose IL-2 and Treg adoptive cell therapy in patients with type 1 diabetes. JCI insight 2021 (PMID 34324441)
Tissue: Peripheral blood
Condition: normal

Marker genes (6):
- CD37 (CD37 molecule): experiment (PMID 34324441)
- CD79A (CD79a molecule): experiment (PMID 34324441)
- CD74 (CD74 molecule): experiment (PMID 34324441)
- LYN (LYN proto-oncogene, Src family tyrosine kinase): experiment (PMID 34324441)
- HLA-DRA (major histocompatibility complex, class II, DR alpha): experiment (PMID 34324441)
- IGHM (immunoglobulin heavy constant mu): experiment (PMID 34324441)
